spermatogenic failure 14
Homo sapiens, GenCC gene-disease validity submissions

Identifier: MONDO:0014366

Genes (1):
- ZMYND15 (zinc finger MYND-type containing 15): moderate (autosomal recessive, Ambry Genetics); strong (autosomal recessive, Labcorp Genetics (formerly Invitae)) PMID:20675388 PMID:24431330; strong (autosomal recessive, PanelApp Australia) PMID:20675388 PMID:24431330
